Organism: Mus musculus
Source: Enrichr library MGI Mammalian Phenotype 2017
Set type: genes associated with a phenotype

Genes (53):
- Tob1 (transducer of ErbB-2.1)
- Jund (jun D proto-oncogene, AP-1 transcription factor subunit)
- Cdkn1a (cyclin dependent kinase inhibitor 1A)
- Apc (APC, WNT signaling pathway regulator)
- Pkd1 (polycystin 1, transient receptor potential channel interacting)
- Ptpn11 (protein tyrosine phosphatase, non-receptor type 11)
- Slc26a3 (solute carrier family 26, member 3)
- Mdm2 (MDM2 proto-oncogene)
- Ehd4 (EH-domain containing 4)
- Gipc1 (GIPC PDZ domain containing family, member 1)
- Gcm1 (glial cells missing homolog 1)
- Ptprf (protein tyrosine phosphatase receptor type F)
- Ednrb (endothelin receptor type B)
- Sh2b3 (SH2B adaptor protein 3)
- Tcf3 (transcription factor 3)
- Sptan1 (spectrin alpha, non-erythrocytic 1)
- Phf14 (PHD finger protein 14)
- Nkx3-1 (NK3 homeobox 1)
- En1 (engrailed 1)
- Serpine2 (serine (or cysteine) peptidase inhibitor, clade E, member 2)
- A4gnt (alpha-1,4-N-acetylglucosaminyltransferase)
- Mapt (microtubule-associated protein tau)
- Asxl1 (ASXL transcriptional regulator 1)
- Barx1 (BarH-like homeobox 1)
- Krt7 (keratin 7)
- Il6st (interleukin 6 signal transducer)
- Ret (ret proto-oncogene)
- Mks1 (MKS transition zone complex subunit 1)
- Dstn (destrin)
- Eef1e1 (eukaryotic translation elongation factor 1 epsilon 1)
- Myh11 (myosin, heavy polypeptide 11, smooth muscle)
- Cyld (CYLD lysine 63 deubiquitinase)
- Agr2 (anterior gradient 2)
- Rb1 (RB transcriptional corepressor 1)
- Kdm6b (KDM1 lysine (K)-specific demethylase 6B)
- Kras (Kras proto-oncogene, GTPase)
- Apaf1 (apoptotic peptidase activating factor 1)
- Pten (phosphatase and tensin homolog)
- Ambra1 (autophagy/beclin 1 regulator 1)
- Ets1 (Ets proto-oncogene 1, transcription factor)
- Jdp2 (Jun dimerization protein 2)
- Pdgfra (platelet derived growth factor receptor, alpha polypeptide)
- Ltf (lactotransferrin)
- Cdc25a (cell division cycle 25A)
- Pip (prolactin induced protein)
- Ntn4 (netrin 4)
- Mtus1 (mitochondrial tumor suppressor 1)
- Rbl1 (RB transcriptional corepressor like 1)
- THUMPD3-AS1
- Krt16 (keratin 16)
- Vps25 (vacuolar protein sorting 25)
- Col1a1 (collagen, type I, alpha 1)
- Muc2 (mucin 2)

Set: MP:0000351 increased cell proliferation
